Organism: Homo sapiens
Source: GenCC gene-disease validity submissions

Genes (1):
- LRP6 (LDL receptor related protein 6): limited (unknown, Labcorp Genetics (formerly Invitae)) PMID:17332414 PMID:18948618

Disease: coronary artery disease, autosomal dominant 2
Identifier: MONDO:0012586
